Organism: Danio rerio
Source: Gene Ontology annotations
Aspect: biological process
Evidence codes: IEA electronic annotation

Genes annotated directly (1):
- srfa (serum response factor a): involved in, IEA

GO term: cardiac muscle cell myoblast differentiation
The process in which a relatively unspecialized cell acquires specialized features of a cardiac myoblast. A cardiac myoblast is a precursor cell that has been committed to a cardiac muscle cell fate but retains the ability to divide and proliferate throughout life.
Identifier: GO:0060379
Synonyms: myocardial precursor cell differentiation
Parent terms: is a cardioblast differentiation; is a myoblast differentiation
